DAROTROPIUM BROMIDE
Homo sapiens, DGIdb

Targets (5):
- CHRM1 (cholinergic receptor muscarinic 1): inhibitor; ChEMBL
- CHRM2 (cholinergic receptor muscarinic 2): inhibitor; ChEMBL
- CHRM3 (cholinergic receptor muscarinic 3): inhibitor; ChEMBL
- CHRM4 (cholinergic receptor muscarinic 4): inhibitor; ChEMBL
- CHRM5 (cholinergic receptor muscarinic 5): inhibitor; ChEMBL, TTD
